# HISTAMINE

Organism: Homo sapiens
Source: DGIdb

Targets (11):
- CA1 (carbonic anhydrase 1): activator; GuideToPharmacology
- CA5A (carbonic anhydrase 5A): activator; GuideToPharmacology
- CA7 (carbonic anhydrase 7): activator; GuideToPharmacology
- EHMT2 (euchromatic histone lysine methyltransferase 2): DTC
- HRH1 (histamine receptor H1): agonist; GuideToPharmacology, TTD
- HRH2 (histamine receptor H2): TdgClinicalTrial
- HRH3 (histamine receptor H3): agonist; GuideToPharmacology
- HRH4 (histamine receptor H4): agonist; DTC, GuideToPharmacology
- LMNA (lamin A/C): DTC
- SLC29A4 (solute carrier family 29 member 4): DTC
- USP1 (ubiquitin specific peptidase 1): DTC
